Organism: Homo sapiens
Source: Harmonizome dataset PFOCR Pathway Figure Associations 2024
Set type: pathway
Association: protein-pathway associations extracted from figures in published literature
Measurement: association by literature curation

Genes (13):
TNNT2, TNNT1, ATP2A1, TNNC2, ATP2A2, TNNC1, ACTA1, TRDN, ACTC1, TNNI1, ATP2A3, ASPH, ACTA2

Gene set: PMC3153486__F5
Impaired Vascular Contractility and Aortic Wall Degeneration in Fibulin-4 Deficient Mice: Effect of Angiotensin II Type 1 (AT1) Receptor Blockade (Pathway Figure Optical Character Recognition, )
Study: PMC3153486
Link: https://pfocr.wikipathways.org/figures/PMC3153486__F5.html
